GO term: beta-endorphin binding
Species: Mus musculus
Database: Gene Ontology annotations
Description: Binding to beta-endorphin, a peptide generated by the cleavage of pro-opiomelanocortin.
Identifier: GO:0031626
Parent terms: is a binding
Aspect: molecular function
Evidence codes: ISO sequence orthology

Genes annotated directly (1):
- Ide (insulin degrading enzyme): enables, ISO
